Organism: Bos taurus
Source: Gene Ontology annotations
Aspect: biological process
Evidence codes: IBA biological aspect of ancestor

Genes annotated directly (3):
- A0A3Q1LZ14: involved in, IBA
- F1MUM6: involved in, IBA
- RPS21 (ribosomal protein S21): involved in, IBA

GO term: endonucleolytic cleavage to generate mature 3'-end of SSU-rRNA from (SSU-rRNA, 5.8S rRNA, LSU-rRNA)
Endonucleolytic cleavage at the 3'-end of the SSU-rRNA from an originally tricistronic rRNA transcript that contained the Small Subunit (SSU) rRNA, the 5.8S rRNA, and the Large Subunit (LSU) rRNA in that order from 5' to 3' along the primary transcript, to produce the mature end of the SSU-rRNA.
Identifier: GO:0000461
Parent terms: is a endonucleolytic cleavage of tricistronic rRNA transcript (SSU-rRNA, 5.8S rRNA, LSU-rRNA); is a rRNA 3'-end processing; part of maturation of SSU-rRNA from tricistronic rRNA transcript (SSU-rRNA, 5.8S rRNA, LSU-rRNA)
